# IKZF4 (IKAROS family zinc finger 4)

Organism: Homo sapiens
Source: ChEA3 tissue library, prostate
Content: genes co-expressed with the factor in samples of this tissue

Co-expressed genes (300):
CREBBP, ARHGAP17, ATXN2, NPIPB5, SRRM2, POGZ, QRSL1P3, TNRC6A, SEC31B, CHD2, CRTC3, KMT2A, SMARCC2, ATP5PDP4, VAMP1, RNF113B, EP400P1, AF111168.1, SLC68A2P, NPIPB9, SVIL, MLXIP, UBAP1L, SNRPGP18, EP400,
RP11-2H8.4, MIDEAS, PCSK7, PPP1R12B, KANSL1, MRTFB, NPIPB3, YLPM1, SORBS1, N4BP2L1, DACT1, ATF7, DDX18P1, NBEA, MAB21L1, CLEC16A, PTPN2P1, DNHD1, SMG1, NLRC3, HECTD4, TSHR, CERS5, NPIPA1, TCF7L2,
RLIMP1, MBD6, SMG1P3, RP11-627K11.3, TACC2, TSSK4, NPIPB4, CACNA1C, ERC1, SIK3, DIP2C-AS1, RP11-793H13.12, GALNT16, HMGB3P4, PHLDB1, RP11-5N19.3, ANKS1B, MGRN1, AKAP13, CDRT4, CREB3L1, PACS1, ZNF609, RP11-254B13.4, RP11-117N2.2,
SIK2, SETBP1, TP53BP1, CMKLR1, KRR1P1, ADCY4, FMNL3, SLC2A3, EZH1, MAP3K12, HDC, PARVA, SNX29P2, LRRC37A2, RP11-1006G14.5, NBPF9, CTD-2017C7.3, STARD9, RP5-1163L11.2, TMEM106A, SMG6, SIX6, NRDE2, PLEKHO2, PHF21A,
PPP1R13B, FARP1, RORA, ARIH1, CRISPLD2, DPY19L2, KMT2D, ATP6V0A1, UBE2CP1, NFASC, PHB1P13, RP11-147L13.7, GPR183, RPL32P26, PBX1, EVL, BTG1P1, NRIP2, MAP1A, AP000925.2, PRB2, MAML2, FRMD4A, LRCH1, RPL21P5,
TPCN2, LRRC37A3, TAS2R43, RP1-261D10.1, C2CD3, RP11-433P17.1, HSP90AB4P, FNBP4, CLEC2D, RPS20P31, PTGDR, RP11-347C12.1, CATSPER2, RP11-478C6.4, NCOR1, RP11-17E4.1, RP11-709A23.2, SFSWAP, TAS2R15P, SYT17, SH3GL1P1, SYT2, MACF1, CTD-2540L5.9, TNRC6C,
GSDMB, LRP1, EGLN3P1, ITIH5, RP11-511H9.3, ARL17B, RP11-1042B17.2, ITGAX, MDM4, COX6CP1, SRCAP, TNS2, MED13L, CIITA, RP11-46I1.2, PZP, RP11-8L18.3, CAP2P1, RP11-545M17.2, CSAD, PIEZO2, SMG1P1, TAS2R19, RP11-452D12.1, RP11-677M14.6,
BPTF, NEDD4, CLMN, CRY2, LDB3, RP11-295B17.6, RP11-567O18.1, SRMP2, CYCSP38, RSKR, MYO1F, ARF1P2, RP11-437B10.1, CFLAR, MMP19, MYO18A, RP11-408I18.9, IRAG1, MCF2L, RP11-123C21.2, RP11-123C21.3, RP11-274B21.1, GAPDHP61, LA16C-431H6.6, MSRB3,
SNX1, SPPL3, VSTM4, ASH1L, KLC1, MYO9A, WSB1, BCO2, AGO3, ZMIZ1, RP11-1012A1.10, RP11-798G7.4, PIGL, GOLGA2P5, RPL35AP31, BANF1P1, TVP23A, OMG, GLIPR1L1, ADAMTS4, SLC24A1, PLET1, CCL4, SNRPGP14, PHF12,
INSYN2A, VMP1, RP11-330L19.2, DTX1, ACCS, LRRC74A, RBMS2P1, NBPF19, AK3P5, TRIM66, RP11-361M10.3, RP11-589M4.4, TMEM198B, ARRDC5, LRMDA, LUC7L, FNTAP2, MARF1, WDR73, AL023875.1, ARID5B, MON2, RP11-340C20.3, PRB1, DENND2B,
CSRP1, OSGEP, PEAK1, CYCSP2, MEF2A, TTLL3, ATF7IP, SHANK2, ACACB, GSG1, ANKS3, NEIL1, RP11-680L20.1, IL10RA, DACH1, KATNIP, CACNB2, RP11-56B16.1, ATP6V0CP1, ADAM3B, RP11-474L23.3, AL136097.1, SOCS2, ADAMTS8, SAMD4B,
NFIA, DPY19L2P1, RUBCNL, AC092881.1, LCAT, DDI1, AC017081.1, AC017081.3, FOXO1, TSSC2, ARPC3P1, ATG16L2, FBXL20, NDUFA9P1, IGSF6, CSPG4P12, RP11-329J18.4, PRH2, IL16, SCART1, HSPE1P18, TESPA1, SF1, RPSAP51, HERC2P9
